Organism: Homo sapiens
Source: Harmonizome dataset JASPAR Predicted Human Transcription Factor Targets 2025
Set type: transcription factor
Association: target gene-transcription factor associations predicted using known transcription factor binding site motifs
Measurement: association by computational motif search

Genes (2500):
SYCE3 PPP2R5C UCMA H4C15 MAP1S IGLON5 TESMIN ZNF395 GRIK5 PLPP2 CPLX1 LMBR1 PHF7 TRAPPC9 RNFT2 SPRING1 CAMK2N1 PTPRH PABIR2 WDR45B ANO7 KCNQ2 BAIAP2L1 KLK8 LRP5
ENPP6 CDH24 TSPYL2 LDB2 CACNG4 PPAN-P2RY11 SND1 LINC02893 SLCO2B1 FAM25G MAP3K15 IQUB CCDC122 PDE9A KLK6 SHISA7 FA2H GSDMA GRTP1 TSHZ3 PKN1 NOVA1 PEMT CD99 TMEM164
PRSS22 GSDMD BCL11A KIFC2 GDNF RINL CRHR1 SLC66A3 PLXNB2 CNTNAP1 GAL3ST3 MSRB2 JPH4 LTBP3 GRID1 LHFPL3 RFLNA H2AC11 TPGS1 SPPL2A SMURF1 KCNK15 SHOX SMAD2 LRRC4B
ADCY8 CNRIP1 MARCHF4 USP34 ENAH B3GNT8 CHSY3 IRX5 CRB2 CLSTN1 HOMER2 PTTG1IP SLC8A2 AIF1L FBXO11 UBR5 H3C7 PHF21A CNIH3 ZNFX1 TVP23C-CDRT4 ZNF579 PBX2 PPP2R3B CD177
LMNA ITM2C PDE8B GNG8 PRDM11 PXDN SLC38A1 ARRDC1 ZNF512B ZBTB7B HAPLN4 JAZF1 GPR83 LINC02762 TUT4 HEBP1 MEIS3 ZC3H4 CHEK2 SLC24A3 RASIP1 SAXO4 POLR2H BCL9 EMP3
FOXK1 MEX3A CARD11 SEC14L2 CYP4F11 PRKCA B4GALT5 APCDD1 SLC7A6 MRPL23 NCCRP1 COPS3 OPN1MW3 SURF1 SRMS VGF POU2F1 DENR NR6A1 DNMT3L ZNF574 AFMID FZD2 IDNK INSYN1
PPP1R18 SH3PXD2B PRRX2 SMIM24 NPAS2 HOXD3 POU4F3 PCDH7 CMBL NLRP4 TRAF6 RAG1 GABBR1 CNOT6 ADAMTS3 SAE1 DNAJC5 ARHGEF40 LY75-CD302 AMPH NETO1 LRIG1 SH3BGRL TSC22D1 PRKD2
CTCFL PHOX2A HOXD13 SAMD14 RNASE7 KCNH8 CACNB4 TYR RAB3GAP2 PTMS PCDH10 TK1 LACRT CADM4 GNG14 DYNLL1 PDLIM7 PKMYT1 ACVR1B CPNE5 SLC16A2 CTNNBIP1 UBL4A CYP26B1 ZNF696
EFCAB6 KCNC4 VSTM2L BOLA2B NCAPG NOVA2 SERPINE1 ARFGEF1 NLRP3 AGO2 GOLGA6L10 TMEM276-ZFTRAF1 MED13L PRDM16 PXDNL CLEC11A SERTAD2 SMG6 EZR AZIN2 QTGAL IGF2BP2 SYT10 MLST8 CUL3
POU4F2 TMED7-TICAM2 CUEDC1 GPN3 TFPI KISS1R LCA5L HID1 CAPZB PODNL1 PRAME SGK3 SALL3 SIGLEC15 NCAPG2 KIF12 IL3RA MRGPRE KCNH6 PARD3 SLC18A3 SLCO3A1 CD37 ZNF319 UBE2L5
CCDC116 GCGR AXL MAGED4 VAMP7 SSTR3 PTPRA ACOXL IGSF21 R3HDM4 NHSL1 DPF1 ADAMTS2 PLEKHM1 NIFK NR1D2 BSG ALDOC BMP1 PABIR3 TLCD3B SYCE2 CCNI GRB14 TYROBP
LGALS7B FAM131B ZNF705B TBC1D10A RYR3 RTL4 SHISA5 FBXL15 NDUFA7 PPP3CC SEMA3F BTG1 UBA3 NUPR1 MRPS34 MPP3 PRICKLE4 CMTM4 HAUS1 ATP5F1A SUMO2 STON1-GTF2A1L UROC1 CLBA1 MAGEC1
COL13A1 PIKFYVE CDK5 ULK1 FUOM RABAC1 TRABD2B EPX PTPRF ZSCAN18 CCND2 PLCXD1 SH3PXD2A SLC35G5 SKIDA1 NXT2 SPNS1 SRRM5 CLCF1 IFNL3 RBPMS P3H2 UNC13D DHX34 MED15
SLC35G6 MPPED2 PHGDH FGF8 NPPC XYLT1 GALNT15 PAH CHD6 GPR63 TTLL9 DUSP15 MSX1 ENO2 PDE1B CSE1L PFN1 FAM237A PDLIM2 TMEM221 LCN12 FAM221B FOXI1 SMIM44 GAB4
ZNF83 KCNC3 PUS1 HIF3A CDPF1 ALPK3 HRURF CREB3L1 MTCL1 ASTN1 GOLGA6L7 RNF208 DLL4 GALP C1QTNF5 TTC24 AMOT ASPHD2 ZBTB44 FBXW7 DPYSL3 ATP9B NR3C2 ARMCX5-GPRASP2 FZD9
ZNF347 AVPR1B CYP24A1 RNF139 MLLT3 FAM47E-STBD1 GJD2 SLC38A10 CYB5R1 ZNF572 KRT7 PSME2 PRR29 WSB2 PURA TBC1D5 SMG1 FAM120C CERCAM FZR1 EFEMP1 TSPAN32 CAMK2N2 STK24 ELOF1
NUP155 XAGE1A EPS8L2 IL17RA IFI27L2 HS3ST4 SLIT3 PEA15 ATP5PF SLC39A13-AS1 CATSPERG TIMM17A CCDC92B PRPH2 RBPMS2 BCL3 FGD1 ATP6V1B1 ZFPM1 RIMS4 MKRN2 ITGA7 SCGB1D1 REPS1 RANBP9
ETV7 ASCL1 AMER1 STAU1 WDR70 PTGFRN STK39 SOWAHD COL5A1 NRAS HTR1F STAC2 CRTAC1 SPAM1 GNG5 ZNF761 NPRL3 AURKAIP1 EVA1B ARHGEF5 GLS2 USP27X COMMD3-BMI1 SLC25A37 PLEKHF1
CIZ1 LHX9 PDZD2 LRIT1 ITGB3 CDH15 ARRDC2 THOC2 CDK9 GDPGP1 NME8 BRWD3 HOXC13 KRT6C ZNF888 ZNF703 LIN28A PRR3 AIFM2 SLC22A17 RASGRP4 PGPEP1 MAGEA1 ING3 FOXO4
RGS8 MOGAT2 SKIL LRRC38 EPS15 MAB21L2 KRT6A TRPC5 ASIC1 DEAF1 KCNK7 TNFRSF12A L1TD1 SOCS4 ENTREP3 SPRED2 EFHD1 FXYD7 TBC1D10B ERG PJA1 PPP3CA SRRM3 BCORL1 DDX19A
USP37 NEFM KAT6A RERE FKBPL ZBTB5 ADAMTS5 CXXC4 ASF1B ZNRF3 ARHGEF1 TOMM40 TMEM52 FBXO41 NECTIN2 GOLGA6L2 AGRN AKIRIN2 LIN7A ICA1 RCAN3 CLMN TAC4 GOLGA8G DOCK3
HOOK2 FRMD1 CHMP1A SPATA33 NDRG3 KANK2 DKKL1 ETF1 NLGN1 SATB1 SPDYE8 ELOVL1 AUTS2 GOLGA6A STK38 SEMA6D CALB1 DUSP16 GPR26 CCNO NTNG2 DESI2 PILRA CIB2 ITGA3
THRA CCDC112 PTGES2 PTPRJ XPNPEP2 PPDPF SNAPC5 RNF175 FAM234A GVQW3 PAWR CEND1 RAB6A SMIM29 GPSM1 LZTS1 BRD10 FOXF2 DNPEP PPP6R1 B3GLCT RIBC2 SMC1B ATRNL1 CLCN2
TBX5 HPCAL4 SYP PRCD WWC3 ALX3 WDR47 YPEL4 PSMD2 LPIN2 HADHA TMED8 KLF4 SOS1 CDC25C NR1H2 NECAB2 ADCK5 PPP2R5E PIP4P2 PASD1 NSMF RIPK2 RUNX1 SLC16A3
NCF4 MRPL4 BEST2 ZNF541 REV3L MXRA5 SIRPD USP25 NCF1 SHKBP1 LINC02560 FMNL3 TMIGD2 NPDC1 PPP1R12A UST FEZF2 SLC25A43 NHP2 MRPL40 RNF7 EFCC1 NECTIN4 CDH23 APOA1
SPEM1 IRGC NFXL1 UBE2L6 MYH3 PPP4R3A HSPA12B ZNF611 INPP5F DDIT3 PAX4 MLF2 PADI3 SLC39A4 FZD7 CCSAP GAREM2 VILL CREB3L4 MAD1L1 RORA ANGPTL8 TAF9B BPIFB1 TFAP4
CHRNA5 GOLGA2 SYPL1 HSPA4L AFG3L2 GRIP2 BCL6B MYL6 CHRDL1 AAMP CLEC19A ZMYM2 ARHGAP23 FAM110D PEDS1 AQP5 ATG9B BRMS1L BBLN CSAD SPATA6 GOLGA6L6 GOLGA6L1 METAP1 GNL1
PRSS21 HNRNPC CPSF4L SMIM33 CCSER2 WEE2 DENND11 IFT140 SH3D19 GNAQ TSPAN9 PLPP4 RPS6KL1 HERC2 ODAD1 KRT6B B3GAT1 LRBA HPDL LMTK1 EYA3 MEF2D OPRD1 ADAP2 NHERF4
UPP2 RTEL1 MAMSTR OPN1LW SDC4 IDH3A INSRR BRME1 UTP15 ANKRA2 SCD5 SLC19A1 HTR5A CFAP418 RPL39L SHANK1 SMOX DNMT3B LIN9 TWIST1 AKT3 PKDCC GSTT2B PRSS58 TEFM
EPHB6 GREP1 CACNA2D4 CYTH2 DEFB4B NXPH4 PTPN14 SLC22A12 LDHD S100A14 TSKU OPCML CPLX3 RGS17 TTBK1 HEG1 CSNK2A2 DVL1 ACTR5 HES3 GHSR SLC6A8 MARVELD1 FBXL4 CRCP
CCBE1 GP1BA FAM131C ZNF57 BCL2 DENND10 ZNF208 USP32 SCAF4 KLK14 SPRR1A GOLGA8K SEMA4G CALCR RNF103-CHMP3 GDF6 LRP12 ZNF212 SCX CNOT4 GABRE PNKD ESAM CEACAM16 PCOLCE
ZBTB12 KDM2A THAP12 COL20A1 CD33 MAGI1 CLPTM1 ATP8A1 CIMIP2B CRYZ TYW3 RHPN2 ADCY5 MAP1LC3A AFF4 RMND5B TJP3 GAPVD1 NKD2 IL4I1 FCHSD2 NANOS2 YIPF6 PDZD4 FUNDC1
SLAMF8 CCDC200 SLC16A11 PRTG GIMAP8 HSDL1 DNAAF1 CYSRT1 SOAT2 TWSG1 BHLHA15 EGR3 TMEM121B TMEM163 KCNAB3 HIPK2 PAM16 SLC12A7 TPBGL RNF103 MSTO1 NOC2L SPRN IRX1 EOLA2
LY6H USP46 FLT3 ZC3H12C TESK2 KATNB1 SLC6A20 EOLA1 CD200 TMEM240 COLEC12 MBD6 CAMK1D PSCA POM121L12 ASMT AHCYL2 SOX10 TNFRSF4 DLGAP4 SIX3 KLLN MLDHR ZNF444 IGF2BP3
ALCAM DAO ST8SIA2 ARF1 DPP8 TTF2 BAZ2A RNF121 DOK5 GPR50 AK1 IRF2BPL CDIPT TIAL1 CD163L1 SLX4 ADRA2B CSPG4 TSTD1 EPS8L1 FOXC1 ANKRD35 PPARD FUS ZDHHC17
KCNIP3 TCAP EMC10 LOC107985101 MAPRE3 MAPKAPK3 LHX4 RNASE12 CAMK1 SRGAP2B FNIP1 RNF112 SLC27A1 DOCK11 TESK1 GRSF1 DYM CYB5R3 GRIN2B ZNF7 XPO5 WIF1 CYS1 ZC3H3 MKRN1
RAB5C STPG4 FAM151A TFF2 GPR137B VENTX ALOX12B GOLGA6L24 GOLGA6L26 NOTCH3 PHF12 RGPD6 CUTA TMEFF2 WWC2 KCNT2 RDH13 MPP2 PACSIN1 PDE2A DST PIGW CACNA2D1 C1QC XRCC1
FASN ERICH6 RAB43 ATL3 ZFP36L2 TEKT3 CHST14 EPHX3 CNFN DOCK7 PCGF6 BBS1 MLLT11 KLHL27 SLC4A7 ACVR1 GRK5 CORO1B DHDDS DMRT3 ADRB3 KIRREL1 CRABP2 SYT8 SKAP1
HRH2 BEND6 CERK SMN1 ZCCHC3 DNAJA4 ZBTB25 SLC18A2 SMARCC2 PDE8A KHDC3L ZMIZ1 NKX2-2 SCAF8 HNRNPF SPACDR LEPROT FAM174C PIGU COX8C VPS18 KIF13A CDK16 FOXA2 GNA14
NUDT8 RAB22A EFNB3 ACAA2 SMIM10L2B CCDC188 LNX1 EMP2 VAV1 SPINK2 ZSWIM9 ZBTB2 FBLN5 HNRNPA0 NTSR1 PRLHR MEIS2 ST6GALNAC4 MICB HROB UBE2Z POLD1 GTF2IRD2B BRD1 CLIP3
SALL4 LIF HPSE KRTAP10-3 STX1B ADAMTS9 RASSF3 TINAGL1 FOXP3 SYNGR3 GOSR2 PLPPR3 KRTAP5-2 DOCK2 KIF13B TAPBP PIANP RIC8B DIAPH1 ENO3 EMILIN3 CCL24 ZNF652 SLC6A1 ALOX5
H2AX TMEM50B USHBP1 INTS6 IL23A THBS3 PNMA1 LILRA6 DBNDD2 HS2ST1 PGAP1 CAMK2G C1R COX17 PPIB ZFP36L1 C1RL HINFP PCMTD2 SGSH FAM110A SENP1 JRKL ABHD16B FYN
CPVL STRN3 SRR PRR23A KIF26B CXCL16 EFS COLEC11 LAG3 CIROZ TNS2 PIAS4 BEND5 BACE2 PEX10 CFAP43 BACH2 FLII IQGAP2 MRPL41 NXN EEF1AKMT3 ACHE RUMY4 ESYT3
EFNA5 PTGER3 PRKCB PID1 SBNO1 AAMDC CEP131 DNAJC13 MCF2L PAX2 SLC25A23 STRN INSIG2 GLIPR2 VPREB3 GRAMD4 PDGFB KRTAP10-5 RSF1 AP5B1 GOLGA8R ATP6V0C NANOS3 ACTN1 NPTXR
SLC45A3 SBNO2 ETFB ZMYND19 SIPA1L1 ABHD17A POU6F1 NR2F6 PXMP2 UBE2Q2 SLC39A7 DGCR2 SLC41A1 KCTD17 MAX SAMD15 FAM228B ADGRD2 ARHGEF16 FAM236C RHBDL3 KLK12 PPP2R2C BACE1 CHRD
PTGDS CSF2RA ANKS1B ZNF160 KLHL17 CTSG PROC TTYH3 IL12RB1 ZFP28 ADCY2 CLDN19 ZNF641 HNRNPL CCDC110 ACTL6B ETHE1 CYP4F22 HNRNPDL VAMP2 ARPIN-AP3S2 CDC42BPB MUSK CSMD1 ZBTB34
CCKBR BRAT1 WWC1 ZNF512 SLURP2 PRKAG3 KCNV1 PDCL BLOC1S1 ARL9 MTCH2 ADD2 SLC23A3 NAPSA CX3CL1 MOSPD3 ZDHHC19 CCDC92 ATP2A1 SUCLG1 CHTOP LY6L MDGA2 TUBA8 KIAA1549
OR4D9 SDSL POLR1B UBTD2 HIBADH TMEM145 STAT5A ATP6V0A1 VIL1 CARHSP1 POLH TNS4 RGMA GIPC3 ATG4D KDM1A ARPC2 SHOX2 SPAG4 ATP8B2 APRT HIP1R TNFRSF13C KCNH3 CSF3R
RCOR2 EME2 CTNND1 MGAT4D WBP1L FOXF1 ZUP1 STAT3 ZKSCAN2 RAB13 CDK17 ARHGAP9 TEKT4 PROCA1 KLK13 BCKDK SRPK1 GAP43 USP22 CMC4 PARP10 CISH SLC29A1 TCERG1L STOM
ELANE ITPKB DNASE1 DUT-AS1 NTRK3 HMCN1 UNC5C RRAS2 MATCAP2 MATN4 PAK4 UBE2W STEAP1 CLN3 MAGEA8 TRIB3 LGALS12 ACSL4 TPSB2 TTLL10 MED6 CCDC142 ZNF48 HLA-A KIF17
MMD DCST2 DCST1 AADACL3 AVL9 ZFAND5 SOX5 TMCC3 ACRBP ROBO4 PRSS56 SLC7A8 OR10H5 SYT2 AQP3 ITPA ITGB8 TMEM11 SCN1B MOGAT1 SULT1C4 PSMD4 PTPRD SLC45A4 IRX2
FOXN1 UBAP2 KCTD14 KCTD8 RCBTB1 XPA CANX SULT1A2 RAD54L2 MAF PPP1R14B TAOK2 RFX4 G6PC3 RAB28 PAIP2B DIRAS1 UACA CT45A8 ZNF672 CD72 MAGI2 FIS1 KALRN MAP3K7
ATXN2 TASOR TAF1C TNFRSF21 KLK10 GPATCH1 ENOX1 TNFRSF1A RPS6KA5 AHDC1 HEMK1 BRINP1 LPCAT1 RPS28 BTG2 LRRC20 NPTN DYDC1 EDARADD MLXIPL PDGFC SIRT7 MESP2 SUSD4 SPAG7
NIPAL1 TMEM220 ABHD11 ITGAE STRC DOK7 UBAC1 GATAD2B UCP3 PPP1R12C KSR2 NUBP2 RNASEH2A MN1 ZFP41 NIPSNAP2 LRMDA RAMAC TDRKH PLEKHH3 ABCC4 ZFYVE28 PSME1 LYPD4 DTX3
SEMA5B ANKFY1 TPM4 ST3GAL2 ROM1 GPR12 UPK1B PCDH17 USP48 NPRL2 SYNJ2 IRF5 GPR162 SUMO1 ZNRF2 CTSB STOX2 SLC12A2 PILRB BACC1 EPOP TENM3 SARAF MYCBP2 PRR33
ASIC3 LALBA RTL8B MTMR9 HAS2 RAB42 POLR1D IPO4 PSTPIP2 SLC9A5 TPM1 PRICKLE1 H6PD TRIM71 CNOT9 DMRTC2 KDELR3 PCK2 DYNLL2 RARG SNX21 TNNC2 GABRD ZNF676 PRR13
PGR SLC30A5 VWA8 IGF1R FKBP2 NCS1 SOCS3 MINDY4 GNA12 GNPDA1 ZNF280D KRTAP11-1 PCGF5 KLK1 TOP1MT GPR37L1 SYNPO2L TTC16 GNS TBC1D30 PUS7 AS3MT ORAI2 CCDC82 UBE2E2
LRP11 MAGEA2B AP1S2 CARM1 CHRM1 SYCP3 MBLAC1 NANOS1 SLC25A35 NBPF3 FNTA JPH2 TMPRSS5 RNF26 PHRF1 CACNG8 RAB8B ELFN1 ARHGAP10 ZNF492 DOCK9 PTGES3 MAN2B2 TMEM47 MPST
TMEM39B GAS2L2 KCTD11 CUL7 ISL2 COBL SMYD5 ADAM19 ERBB3 ZBTB24 CERS6 FIBP FXYD6-FXYD2 ZYX PRPSAP1 CCDC178 RNF24 CD59 PRSS8 SYT17 STIMATE-MUSTN1 RABL6 SLC10A3 INPPL1 MAFK
RPS9 DDRGK1 MTRES1 GPIHBP1 RPS6KA1 PPP1R15A PIMREG PLA2G2C ANO2 PAQR5 SYDE1 PLEKHA7 PDCD1 HOOK3 PABPN1L RPS27A NPY4R2 NPY1R SMN2 RNF145 TELO2 CD320 COL24A1 TUBA1B FAM193B
OPA3 TMEM178B HEXIM1 CCN2 PTPRCAP FBXL20 ADRB1 SH2D3C SYNGR1 CCM2 CRHR2 TTC39A BGLAP NBEA SPATC1 SLC4A2 ADNP2 IRS4 CNOT3 AMIGO2 SEMA4A ESYT1 ZC3H10 NPHP3 TSSC4
TICAM1 RAPGEF2 BRD7 CAVIN1 PYGO1 SEL1L2 HPN SLC38A5 RASAL1 RFWD3 ZNF100 SH3RF1 GOLGA8O TIPE1 CPTP INTS11 CTNNAL1 TXN2 PPIL2 CC2D1A KCNQ1 GATA2 ITGA5 ZNF239 TKT
TAOK1 SNAP25 RHOXF2B PJA2 MIB2 IL32 ANKK1 SNRPA CNN1 HERC1 KIF9 PLD5 ITGB4 PIEZO2 PDGFA ENG JADE3 SF3B6 GPSM2 CDC42EP5 CDHR3 HMG20B FSCN1 EXD3 NOXA1
CILP2 SAFB2 MCFD2 VWA5B2 LCTL LINGO4 LUZP4 USP39 ZCCHC2 RREB1 ADAM8 DLG5 GPR31 KLK2 EIF4EBP1 PCNX4 ENTHD1 RNF152 STAG3 TAF4 EGLN1 TGFB1 DCDC2B ABCC8 ALPP
KDELR2 KCNJ8 PPP3R2 ZNF865 NPHS1 RCE1 TMEM40 ENPP1 LDOC1 CTBS GPR176 CAVIN3 FLRT1 GLTP PPP1R13B VEGFC POGZ FOXB2 PWWP2A TRIM62 TARM1 CACNA1A TEAD3 KCNQ4 CDON
SETMAR IFNGR2 THRAP3 NOL10 UQCRC1 PABPC1 CORT BFSP2 DCD PLVAP OLFM1 SLC51A DENND4C MAP2K2 GREB1L CEBPZOS TTR MCM5 SRRM4 DPEP3 PARL ZNF281 LAP3 NPAS3 DIPK1A
LMAN1L CCZ1B STXBP1 LIG4 ABHD13 CA5A ASPDH JOSD2 SOX2 P4HTM AHCTF1 ANO10 BCL6 SIX1 WDR24 TEX13C GSTA1 PTPMT1 GRN GID8 ACOT7 MAPK8IP3 SEPTIN8 ACTN4 INSYN2A
OCEL1 GALR2 RNFT1-DT RAB6B CRIM1 HLA-G PKD2L1 MCM6 BIN1 CDK12 PRNP IQCF2 UVSSA UTP11 FBXL17 MSN NECAP2 STARD8 DGKI SLC25A34 SYCN TMEM229B RCN3 PGM2L1 SYTL4
GPR27 CCNI2 OR6B2 MAFB MYBL2 TLL2 CALB2 KCND1 CTHRC1 KPLCE WNT6 RIPPLY1 POMC CLASP1 DYNC1LI1 RPL10A DNAJC2 PTCHD1 FRMPD1 TNFRSF10C RECK SESN2 HMG20A MORC4 SPATA1
UPF2 ANAPC1 POLR2J3 OPTC TNNT3 ATP13A2 OTUD1 SIL1 CASP8AP2 BTBD18 F2RL3 AKAP1 FOXH1 PPP1R16A ACTA1 HP1BP3 RBMXL1 KYAT3 NCOA3 TENM1 NAPRT ADGRA2 AMHR2 STYXL2 TRIM47
ZNF669 THSD7A MMS19 PPTC7 CDK5R2 ECD NBEAL2 ECSIT TRIM21 SLC22A8 TMA7 ANKRD40CL KSR1 MST1R KCNH4 ZNF845 ITPR1 SPINT2 TLE3 SPAG1 HELT PGGHG NDUFS3 PLPP6 EGR1
AJM1 OTUD6A ZNF668 RABEPK PLEKHA2 GNA15 GRAMD1B LRTM2 DRC11L RACK1 CIBAR2 CLCNKB SNRPD2 VPS72 CHKA ANXA3 OTUB1 LRRC37A3 CAMK2D CD2AP SCN4B CST4 TEAD2 ISG20L2 RHPN1
SPDYE18 ICOSLG CACNA1B LTC4S HOOK1 IGLL1 MUCL3 TTC13 ARV1 ABCC6 CLASRP SEC61A2 RPS21 LSR CDO1 FZD10 BMPER METTL26 AKR1B10 LYG1 EPB41L3 SNRPD3 GUCD1 ASB10 HCRTR1
NIPSNAP3B CLEC4G OTOP1 AK9 LIAT1 ANLN CARNS1 PATL1 KRABD3 SP5 SMIM40 DMRTC1 MTMR4 PLXNA3 ANGPTL6 PAFAH1B3 WHR1 SLC68A1 BLM FAM120B F12 HNF1A TRIM29 MTPN CILP
TBC1D3I KCNB1 ZNF827 SOCS6 SLC6A9 PIM3 TYW1B SLIT2 RAB1A ALDH18A1 DNAAF3 TMC1 RGS9BP MAN2B1 WDR83 REG4 LTB4R2 COQ8B DNASE1L1 TAB1 SPIRE1 ESPL1 CDIP1 TMEM126B KRTAP10-11
TIE1 KDM6B ALPL HERC4 CDHR2 TG LDHA VEZF1 UBC GHRL ARMCX4 RTF1 ZNF723 PIGR ALDH1B1 SETD1B TARS3 BCS1L KLHL30 DEXI CNIH4 GPR101 MMP28 ZYG11B HECW2
UGGT1 OR52R1 NCAM2 NKPD1 CNTNAP2 ASPHD1 TNFRSF1B HINT2 TEAD4 RSPO2 ODAD2 TBX19 NAA38 PYCR3 AASDH TXLNB PCSK1 TSPO STK36 RNF25 MOBP OTOP3 CCL21 SIRT1 ZFR
HSD17B10 GRM6 MRC2 SFXN5 APMAP CEP128 IL17RC HTR3D KRI1 PDE4A STING1 TTI2 PPIA SFXN3 ZNF99 CTNNA1 EPAS1 STPG2 ATP5ME ARPC1B DDX56 CATIP ABHD14B LMAN2 INPP5J
PARP9 S100A13 CA10 STAP2 CSNK1G1 NIPAL4 PEDS1-UBE2V1 KIF26A FRS3 D2HGDH ACER2 MCM8 EHMT2 PAXX SCNN1B NOP16 DNAJB8 ALDH9A1 PIGO ZNF550 ACSS2 CRAMP1 STMN3 GALNS CDAN1
NFATC1 COL11A2 MAP1LC3C XYLT2 COL8A2 MYL11 FBRS THNSL1 CHKB PRPF40A LFNG DCHS2 NEMP1 PDCD2 PAQR9 TMEM266 NAA25 HCST VARS1 POLR2G RHCG CALR CACUL1 TP53I11 SESTD1
ARHGAP6 GABRA6 SAMD4B GMFG BCCIP RPL26L1 MSMO1 GJB4 SRCIN1 ODF4 NSDHL PINX1 EGFL7 CCDC154 CD8A PXK KCNAB2 ZNF695 ANKRD34B RBFOX2 U2SURP CARD19 WASHC5 IL9R EN1
LGALSL GLUL NME2 RELA TSPAN2 TMEM68 AGXT2 MMGT1 SPEG TCF7L2 USB1 ANP32A ZNF28 ANKRD13C DBT VPS54 GABPB2 CDC42SE1 B4GALT1 VPS37C POTEB3 NRSN2 FBXL19 ELAPOR2 WDHD1
MPZ CCL14 PLCD1 CHRNA3 TXNDC16 HAP1 MID1IP1 LRATD2 PLIN4 WBP4 AMMECR1L RD3 ACTG2 PRRT2 GDAP1L1 MACF1 DXO MYOD1 C2CD5 ZNRF1 MAP2K7 RFX3 KRT79 ZNF665 ZNF318
PITPNC1 SEPTIN10 SFTPA2 CRKL CIB1 NABP1 TMPRSS6 SLC38A3 MYDGF CALM3 OGFOD2 KLC3 TIAM1 SENP7 ECHS1 OIT3 BLVRA SEPTIN11 KCTD2 FDPS RBFOX3 PDSS2 OSMR CHRDL2 ORC4
BUB1B MAP3K14 HLA-DOA JAKMIP1 FOXJ1 UNC119 TMT1B CEACAM19 SOWAHC CCNK LILRA2 RTN2 MYBL1 KHDC1L MAPK11 SP3 ZER1 CLINT1 CTDSP1 EPOR CYB561A3 CORIN KLF3 BRD9 TRIP13
LY6G5C CLCA2 AKAP14 ZSCAN9 KCNK3 PADI1 YPEL5 FBLN2 AGFG2 NDUFV1 MIA3 ARHGAP8 CXCR4 EDN1 STRN4 NUP62 SAMD1 FBRSL1 ZNF185 BMF APPBP2 EI24 TTC9B CREM CUL2
CIMIP2A KEAP1 ZDHHC12 ELOVL4 NDST2 BAG4 LSM1 HMGCL APOC2 KRT8 MARCHF2 ZNF324 LARS2 DCAF11 FOXG1 RPLP2 SALL1 STIMATE SCMH1 CTTNBP2NL DMPK C1GALT1C1 YWHAZ B3GAT2 SPTB
BCL2L14 TMC8 BCL11B BMPR2 CNTNAP5 SEMA6C TP53INP1 COXFA4 ERH FCHO1 SLC35G4 ANKRD60 KCNK13 SDC3 GGTLC3 TAC3 FICD PSMG2 NCOA1 PKNOX2 H2AZ1 TRERF1 IRS1 LCE3A CANT1
SRGAP1 ACTC1 CYP27B1 CT45A10 DEFA4 BCAM ATP1A2 DCTN2 MYPOP HIVEP3 TPTE2 GRIN2C ACADVL AKAIN1 REG3A PLAA IFT74 ANOS1 PLIN3 AQP12A GSG1L WNT10B KLHL25 INPP5E TSPO2
KRTAP10-1 CRTC3 GZMM ITGA8 COL26A1 DEPDC5 NKX2-5 SPPL3 C2CD4C CD27 PIGZ EXTL3 DHRS3 RPP25L FIGN TAF10 MECOM MYT1 FREM3 ATXN7L1 WDR53 GEMIN8 RABIF CFAP46 PRG2
FNDC11 SAMTOR ZNF618 FBN3 TUBB3 CCT6B LRCH4 TLE5 PLEKHG4B MARCHF11 ARAP3 GRAMD1A KRT86 VTA1 APOO EFHC2 TRIM35 PTK2B WNT5B DUSP13B PSG6 CSMD2 IFRD1 SYNGR4 TMEM143
C5AR2 PHPT1 VWCE GGA3 ZNF763 TNFRSF10B INS-IGF2 INS MYNN BNIP3 PLXND1 R3HDM2 MT1E JMJD7 JMJD7-PLA2G4B INTS1 POLD4 OSBPL7 ADARB2 PAIP1 EIF3G TEC ACAD10 C6orf89 ADAM33
CPEB4 ARPC4-TTLL3 TBKBP1 ASH1L PSME3 HOMER3 MGAT4B HNF1B BTBD17 WASHC1 SORCS1 YARS1 ARHGEF35 HSDL2 GNPNAT1 MIER2 KCNIP4 RXRB PIWIL1 NCKAP5L VRTN ABCD4 UBE2H INSR ZBTB21
ENTPD2 FGFR1 RING1 MEX3B H1-0 MED14 SUSD3 HMCN2 MICALL1 RAB15 EIF4G3 SNTG2 PPM1H MCM9 SLC1A2 MAGEL2 GUCY1A2 PSIP1 KLF12 STRIP2 PI4KA ANKRD18B SSX4 THY1 OAZ2
ENOPH1 CAMSAP2 TLCD1 ART5 KAT2B HSPA6 FAM3B SP8 RGS12 CYP2F1 KREMEN2 SEZ6 CD79B KANK4 FOXD4L1 CDK13 BSX FOXD1 LTK ENTPD5 BBOF1 AGO1 PHYHIP BRIP1 DNM1L
GRIFIN SLC6A14 QARS1 RPL15 NR1D1 NLRP2 TCEAL9 RIMOC1 ANO1 DOC2A AP1M2 PRR36 DBX1 NDUFB11 CCL17 SERTAD4 HECTD4 SCGB1A1 GARIN5A WARS2 MYO7A TBCB ALG5 TMEM64 NECAB1
RPP38 PSD3 SF3B2 APOL6 ANG ASB16 NR1H4 TMEM276 UNC45B ELOVL2 LGALS3BP COX5A PHLDB3 RAB4A-AS1 PIK3R3 EFCAB9 SCARB1 RPP14 CPLX2 COL27A1 SYT6 CFAP276 SMC6 MAP4K5 CHST13
TUBB6 WAS MOCOS UTP14A IL2RB NUCB1 LHB DNAI2 ACKR4 PHKB LGR6 SLC25A11 TCEA2 IQCE TEX14 IGBP1C UBE2I TBC1D25 ZBTB7C NUDT10 MOB1A KCTD15 ZBTB37 LCE2B RNF222
NAA35 IQSEC3 GNPDA2 SLC26A2 PCDHA6 BEX4 MYADML2 ZSWIM1 SLC44A3 RNASE13 ZNF687 LEF1 PRRT1B FDX2 CCDC87 GBE1 ACD CLUH SPHK1 FEM1C EIF4G2 TPD52L2 MYOCOS ZNF646 CIAO1
TMEM127 SEC14L3 GMNN ASAP1 GABRA4 CCDC51 HOXA5 KIRREL3 PDE6B BTBD10 SLC25A1 TRMT1L FERD3L WASL-DT TMEM38A LCN10 TMCO2 DHFR SHOC1 ROBO3 TTC29 IGFBP7 C4B C4A CRY1

Set: ZNF257
zinc finger protein 257.  (NCBI Entrez Gene Database, 113835)
Link: https://ncbi.nlm.nih.gov/gene/113835
